Gene list: TRIM68
Species: Homo sapiens
Database: Enrichr library BioPlex 2017
Set type: proteins that physically interact with the named protein or belong to its complex
Resource: http://bioplex.hms.harvard.edu/

Genes (24):
AGFG2, AHDC1, AUNIP, C1orf105, CCN2, CCN5, COLEC11, COLQ, GCNT2, GNRH1, GPS2, GRAP2, IFI30, IGLL5, LENG1, MMP28, NTF4, PILRA, PLPP1, PRELP, PRSS48, SMR3A, TMEM139, VEGFB
